GO term: symporter activity
Species: Sus scrofa
Database: Gene Ontology annotations
Description: Enables the active transport of a solute across a membrane by a mechanism whereby two or more species are transported together in the same direction in a tightly coupled process not directly linked to a form of energy other than chemiosmotic energy.
Identifier: GO:0015293
Parent terms: is a secondary active transmembrane transporter activity
Child terms with annotated genes: solute:monoatomic cation symporter activity (92)
Aspect: molecular function
Evidence codes: IEA electronic annotation

Genes annotated directly: enables, IEA (14):
- MFSD12 (major facilitator superfamily domain containing 12)
- MFSD2A (MFSD2 lysolipid transporter A, lysophospholipid)
- MFSD2B (MFSD2 lysolipid transporter B, sphingolipid)
- SLC10A7 (solute carrier family 10 member 7)
- SLC16A7 (solute carrier family 16 member 7)
- SLC1A1 (solute carrier family 1 member 1)
- SLC1A2 (solute carrier family 1 member 2)
- SLC1A3 (solute carrier family 1 member 3)
- SLC1A4 (solute carrier family 1 member 4)
- SLC1A5 (solute carrier family 1 member 5)
- SLC1A6 (solute carrier family 1 member 6)
- SLC1A7 (solute carrier family 1 member 7)
- SLC46A1 (solute carrier family 46 member 1)
- SLC4A4 (solute carrier family 4 member 4)

Further genes annotated to more specific terms (84):
- CTNS (cystinosin, lysosomal cystine transporter)
- LOC100156854 (monocarboxylate transporter 1)
- SLC10A1 (solute carrier family 10 member 1)
- SLC10A2 (solute carrier family 10 member 2)
- SLC10A3 (solute carrier family 10 member 3)
- SLC10A4 (solute carrier family 10 member 4)
- SLC10A6 (solute carrier family 10 member 6)
- SLC12A1 (solute carrier family 12 member 1)
- SLC12A2 (solute carrier family 12 member 2)
- SLC12A3 (solute carrier family 12 member 3)
- SLC12A4 (solute carrier family 12 member 4)
- SLC12A5 (solute carrier family 12 member 5)
- SLC12A6 (solute carrier family 12 member 6)
- SLC12A7 (solute carrier family 12 member 7)
- SLC12A8 (solute carrier family 12 member 8)
- SLC12A9 (solute carrier family 12 member 9)
- SLC13A1 (solute carrier family 13 member 1)
- SLC13A2 (solute carrier family 13 member 2)
- SLC13A3 (solute carrier family 13 member 3)
- SLC13A4 (solute carrier family 13 member 4)
- SLC13A5 (solute carrier family 13 member 5)
- SLC15A2 (solute carrier family 15 member 2)
- SLC15A4 (solute carrier family 15 member 4)
- SLC16A3 (solute carrier family 16 member 3)
- SLC17A8 (solute carrier family 17 member 8)
- SLC18A1 (solute carrier family 18 member A1)
- SLC18A2 (solute carrier family 18 member A2)
- SLC20A2 (solute carrier family 20 member 2)
- SLC23A1 (solute carrier family 23 member 1)
- SLC23A2 (solute carrier family 23 member 2)
- SLC25A22 (solute carrier family 25 member 22)
- SLC28A1 (solute carrier family 28 member 1)
- SLC28A2 (solute carrier family 28 member 2)
- SLC28A3 (solute carrier family 28 member 3)
- SLC2A13 (solute carrier family 2 member 13)
- SLC34A1 (solute carrier family 34 member 1)
- SLC34A2 (solute carrier family 34 member 2)
- SLC34A3 (solute carrier family 34 member 3)
- SLC36A1 (solute carrier family 36 member 1)
- SLC36A2 (solute carrier family 36 member 2)
- SLC36A3 (solute carrier family 36 member 3)
- SLC38A2 (solute carrier family 38 member 2)
- SLC38A7 (solute carrier family 38 member 7)
- SLC39A10 (solute carrier family 39 member 10)
- SLC39A12 (solute carrier family 39 member 12)
- SLC39A14 (solute carrier family 39 member 14)
- SLC39A4 (solute carrier family 39 member 4)
- SLC39A5 (solute carrier family 39 member 5)
- SLC39A8 (solute carrier family 39 member 8)
- SLC45A1 (solute carrier family 45 member 1)
- SLC45A2 (solute carrier family 45 member 2)
- SLC45A3 (solute carrier family 45 member 3)
- SLC45A4 (solute carrier family 45 member 4)
- SLC4A10 (solute carrier family 4 member 10)
- SLC4A7 (solute carrier family 4 member 7)
- SLC4A8 (solute carrier family 4 member 8)
- SLC4A9 (solute carrier family 4 member 9)
- SLC5A1 (solute carrier family 5 member 1)
- SLC5A10 (solute carrier family 5 member 10)
- SLC5A11 (solute carrier family 5 member 11)
- SLC5A12 (solute carrier family 5 member 12)
- SLC5A2 (solute carrier family 5 member 2)
- SLC5A3 (solute carrier family 5 member 3)
- SLC5A4 (solute carrier family 5 member 4)
- SLC5A5 (solute carrier family 5 member 5)
- SLC5A6 (solute carrier family 5 member 6)
- SLC5A8 (solute carrier family 5 member 8)
- SLC5A9 (solute carrier family 5 member 9)
- SLC6A1 (solute carrier family 6 member 1)
- SLC6A11 (solute carrier family 6 member 11)
- SLC6A12 (solute carrier family 6 member 12)
- SLC6A13 (solute carrier family 6 member 13)
- SLC6A14 (solute carrier family 6 member 14)
- SLC6A15 (solute carrier family 6 member 15)
- SLC6A2 (solute carrier family 6 member 2)
- SLC6A20 (solute carrier family 6 member 20)
- SLC6A3 (solute carrier family 6 member 3)
- SLC6A4 (solute carrier family 6 member 4)
- SLC6A5 (solute carrier family 6 member 5)
- SLC6A6 (solute carrier family 6 member 6)
- SLC6A7 (solute carrier family 6 member 7)
- SLC6A8 (solute carrier family 6 member 8)
- SLC6A9 (solute carrier family 6 member 9)
- SPNS1 (SPNS lysolipid transporter 1, lysophospholipid)
